Compound: EBSELEN
Species: Homo sapiens
Database: DGIdb

Targets (35):
- CYP2C19 (cytochrome P450 family 2 subfamily C member 19): DTC
- PMM2 (phosphomannomutase 2): DTC
- FEN1 (flap structure-specific endonuclease 1): DTC
- PLK1 (polo like kinase 1): DTC
- CYP2C9 (cytochrome P450 family 2 subfamily C member 9): DTC
- VDR (vitamin D receptor): DTC
- MPI (mannose phosphate isomerase): DTC
- KDM4A (lysine demethylase 4A): DTC
- RGS4 (regulator of G protein signaling 4): DTC
- ARRB1 (arrestin beta 1): DTC
- HSD17B10 (hydroxysteroid 17-beta dehydrogenase 10): DTC
- GMNN (geminin DNA replication inhibitor): DTC
- EHMT2 (euchromatic histone lysine methyltransferase 2): DTC
- MPHOSPH8 (M-phase phosphoprotein 8): DTC
- ALOX15B (arachidonate 15-lipoxygenase type B): DTC
- G6PD (glucose-6-phosphate dehydrogenase): DTC
- KDM4E (lysine demethylase 4E): DTC
- BAZ2B (bromodomain adjacent to zinc finger domain 2B): DTC
- PHOSPHO1 (phosphoethanolamine/phosphocholine phosphatase 1): DTC
- ALDH1A1 (aldehyde dehydrogenase 1 family member A1): DTC
- ALOX15 (arachidonate 15-lipoxygenase): DTC
- CYP3A4 (cytochrome P450 family 3 subfamily A member 4): DTC
- GLS (glutaminase): DTC
- IDH1 (isocitrate dehydrogenase (NADP(+)) 1): DTC
- CBX1 (chromobox 1): DTC
- BBOX1 (gamma-butyrobetaine hydroxylase 1): DTC
- ALB (albumin): TTD
- PKM (pyruvate kinase M1/2): DTC
- GBA1 (glucosylceramidase beta 1): DTC
- GLA (galactosidase alpha): DTC
- CYP2D6 (cytochrome P450 family 2 subfamily D member 6 (gene/pseudogene)): DTC
- POLB (DNA polymerase beta): DTC
- KAT2A (lysine acetyltransferase 2A): DTC
- ALOX12 (arachidonate 12-lipoxygenase, 12S type): DTC
- HPGD (15-hydroxyprostaglandin dehydrogenase): DTC
